EIF4B (Homo sapiens): relations recorded in curated interaction databases

EIF4B interacts with AATF (BioGRID) [PMID 31363146]; ACAD9 (BioGRID) [PMID 35831314]; ACD (IntAct/BioGRID) [PMID 21044950]; ACOX3 (BioGRID) [PMID 35831314]; AGO2 (IntAct/BioGRID) [PMID 17932509]; AGO3 (IntAct/BioGRID) [PMID 19167051]; AGO4 (IntAct/BioGRID) [PMID 19167051]; AHCY (IntAct/BioGRID) [PMID 28877994, 35831314]; AHSA1 (BioGRID) [PMID 26693507]; ALB (BioGRID) [PMID 29228324]; ALK (IntAct/BioGRID) [PMID 14968112]; ANKRD53 (BioGRID) [PMID 29228324]; ARHGAP24 (BioGRID) [PMID 36168627]; ARPC5 (BioGRID) [PMID 29228324]; ARRB1 (IntAct/BioGRID) [PMID 17620599]; ARRB2 (IntAct/BioGRID) [PMID 17620599]; ASB2 (BioGRID) [PMID 24337577]; ATG16L1 (BioGRID) [PMID 30196744]; ATN1 (IntAct) [PMID 32814053]; ATP5F1A (BioGRID) [PMID 35831314]; BAP1 (BioGRID) [PMID 35446349]; BAZ2A (BioGRID) [PMID 29228324]; BICD2 (BioGRID) [PMID 28718761]; BRD4 (BioGRID) [PMID 31239290]; BZW1 (BioGRID) [PMID 35831314].
EIF4B interacts with CAMK2D (IntAct) [PMID 18486612]; CAPZA1 (BioGRID) [PMID 35831314]; CAPZA2 (BioGRID) [PMID 35831314]; CAPZB (BioGRID) [PMID 35271311, 35831314]; CARM1 (BioGRID) [PMID 35831314]; CASP3 (HPRD) [PMID 11274152]; CCNF (BioGRID) [PMID 36114006]; CCT2 (BioGRID) [PMID 35831314]; CCT4 (BioGRID) [PMID 35831314]; CCT5 (BioGRID) [PMID 35831314]; CCT6A (BioGRID) [PMID 26344197, 35831314]; CCT6B (BioGRID) [PMID 22939629]; CCT7 (BioGRID) [PMID 35831314]; CCT8 (BioGRID) [PMID 35831314]; CDC25B (IntAct/BioGRID) [PMID 26496610]; CDH1 (BioGRID) [PMID 25468996]; CDK7 (BioGRID) [PMID 36042349]; CDON (BioGRID) [PMID 29228324]; CEP192 (IntAct) [PMID 35709258]; CFL1 (BioGRID) [PMID 26344197]; CFTR (IntAct) [PMID 36012204]; CHMP4C (BioGRID) [PMID 31586073]; CIC (BioGRID) [PMID 29844126]; CMTR1 (BioGRID) [PMID 35831314]; CORO1B (BioGRID) [PMID 35831314].
EIF4B interacts with CPOX (BioGRID) [PMID 35831314]; CRACDL (IntAct/BioGRID) [PMID 30021884]; CREB1 (BioGRID) [PMID 35831314]; CRY1 (IntAct) [PMID 23133559]; CRYAA (IntAct) [PMID 32814053]; CSNK2A1 (IntAct/BioGRID) [PMID 22113938]; CSPG4 (BioGRID) [PMID 30131676]; CSTF2 (BioGRID) [PMID 22939629, 26344197]; CTBP1 (IntAct) [PMID 31041561]; CTNNA1 (BioGRID) [PMID 22863883]; CTPS1 (BioGRID) [PMID 26344197]; CTTN (IntAct) [PMID 28877994]; CUL3 (IntAct/BioGRID) [PMID 21145461]; CUL4B (BioGRID) [PMID 22863883]; CYLD (BioGRID) [PMID 27591049, 31762063]; DCAF15 (BioGRID) [PMID 31452512]; DDX1 (BioGRID) [PMID 29228324]; DDX39A (BioGRID) [PMID 26344197]; DDX3X (IntAct/BioGRID) [PMID 22872150, 29228324, 34445801]; DDX3Y (BioGRID) [PMID 29228324]; DDX5 (BioGRID) [PMID 35831314]; DENND1C (BioGRID) [PMID 29228324]; DHRS2 (HPRD) [PMID 16763566]; DLEC1 (BioGRID) [PMID 29228324]; DOHH (BioGRID) [PMID 26344197].
EIF4B interacts with DOK2 (IntAct/BioGRID) [PMID 31980649]; DSG4 (BioGRID) [PMID 29228324]; DSP (BioGRID) [PMID 35831314]; DYNC1H1 (BioGRID) [PMID 35831314]; DYNC1LI1 (BioGRID) [PMID 35831314]; DYNC1LI2 (BioGRID) [PMID 35831314]; DYNLL1 (BioGRID) [PMID 35831314]; DYRK1A (BioGRID) [PMID 30979931]; EEF2 (BioGRID) [PMID 35831314]; EFTUD2 (BioGRID) [PMID 28515276]; EGFR (BioGRID) [PMID 28065597]; EIF3A (IntAct/BioGRID/HPRD) [PMID 8816444, 16763566, 29228324]; EIF3B (BioGRID) [PMID 16286006, 29228324, 35271311]; EIF3C (BioGRID) [PMID 29228324]; EIF3D (BioGRID) [PMID 29228324]; EIF3E (BioGRID) [PMID 29228324]; EIF3F (BioGRID) [PMID 19615732, 29228324, 31527668]; EIF3G (BioGRID) [PMID 29228324, 35271311]; EIF3H (IntAct/BioGRID) [PMID 19615732, 29228324, 32269044]; EIF3I (BioGRID) [PMID 29228324]; EIF3J (BioGRID) [PMID 29228324]; EIF3K (BioGRID) [PMID 29228324]; EIF3L (BioGRID) [PMID 29228324]; EIF3M (BioGRID) [PMID 29228324]; EIF4A1 (BioGRID) [PMID 22939629, 29395067].
EIF4B interacts with EIF4A2 (BioGRID) [PMID 29395067]; EIF4A3 (IntAct/BioGRID) [PMID 23084401, 30021884]; EIF4E (HPRD) [PMID 2016328]; EIF4G1 (BioGRID) [PMID 22939629, 24248602, 26344197, 27864334]; EIF4G2 (BioGRID) [PMID 22939629]; ELAVL1 (BioGRID) [PMID 19322201]; ERCC6L (IntAct/BioGRID) [PMID 26496610]; ESR1 (IntAct/BioGRID) [PMID 31527615]; FAM98A (BioGRID) [PMID 29228324]; FASN (BioGRID) [PMID 35831314]; FBP1 (BioGRID) [PMID 32041737]; FBXO6 (BioGRID) [PMID 22268729]; FBXW11 (BioGRID) [PMID 25900982]; FEZF2 (BioGRID) [PMID 29228324]; FGF11 (BioGRID) [PMID 29228324]; FLNB (BioGRID) [PMID 35831314]; FZR1 (BioGRID) [PMID 33306668]; G3BP1 (BioGRID) [PMID 26777405]; G3BP2 (BioGRID) [PMID 35271311]; GAN (BioGRID) [PMID 26460568]; GATAD2A (IntAct/BioGRID) [PMID 30021884]; GBF1 (BioGRID) [PMID 31519766]; GEMIN5 (BioGRID) [PMID 35831314]; GET4 (BioGRID) [PMID 35831314]; GJA1 (BioGRID) [PMID 35391932].
EIF4B interacts with GLMN (BioGRID) [PMID 35831314]; GPC1 (BioGRID) [PMID 27576135]; GRB7 (BioGRID) [PMID 32360748]; GRHPR (BioGRID) [PMID 27684187]; GSPT1 (BioGRID) [PMID 26344197, 35831314]; GTF2I (BioGRID) [PMID 35831314]; H3C1 (BioGRID) [PMID 26527279]; H3C10 (BioGRID) [PMID 26527279]; H3C11 (BioGRID) [PMID 26527279]; H3C12 (BioGRID) [PMID 26527279]; H3C2 (BioGRID) [PMID 26527279]; H3C3 (BioGRID) [PMID 26527279]; H3C4 (BioGRID) [PMID 26527279]; H3C6 (BioGRID) [PMID 26527279]; H3C7 (BioGRID) [PMID 26527279]; H3C8 (BioGRID) [PMID 26527279]; H4C1 (BioGRID) [PMID 29228324]; H4C11 (BioGRID) [PMID 29228324]; H4C12 (BioGRID) [PMID 29228324]; H4C13 (BioGRID) [PMID 29228324]; H4C14 (BioGRID) [PMID 29228324]; H4C15 (BioGRID) [PMID 29228324]; H4C16 (BioGRID) [PMID 29228324]; H4C2 (BioGRID) [PMID 29228324]; H4C3 (BioGRID) [PMID 29228324].
EIF4B interacts with H4C4 (BioGRID) [PMID 29228324]; H4C5 (BioGRID) [PMID 29228324]; H4C6 (BioGRID) [PMID 29228324]; H4C8 (BioGRID) [PMID 29228324]; H4C9 (BioGRID) [PMID 29228324]; HDAC6 (BioGRID) [PMID 35676659]; HEATR6 (BioGRID) [PMID 35831314]; HNRNPA1 (BioGRID) [PMID 29228324]; HNRNPA2B1 (BioGRID) [PMID 35831314]; HNRNPD (BioGRID) [PMID 29228324, 35831314]; HNRNPDL (BioGRID) [PMID 35831314]; HNRNPH1 (BioGRID) [PMID 26760575]; HNRNPK (BioGRID) [PMID 35831314]; HNRNPU (BioGRID) [PMID 29228324]; HSPA1A (BioGRID) [PMID 29228324, 32687490]; HSPA1B (BioGRID) [PMID 29228324, 32687490]; HSPA5 (BioGRID) [PMID 35831314, 36042349]; HSPA6 (BioGRID) [PMID 29228324]; HSPA7 (BioGRID) [PMID 29228324, 32687490]; HSPA8 (BioGRID) [PMID 29228324, 32687490]; HSPB1 (BioGRID) [PMID 26344197]; HSPD1 (BioGRID) [PMID 35831314]; HYOU1 (BioGRID) [PMID 35831314]; IFI16 (BioGRID) [PMID 31665637]; IFT88 (IntAct) [PMID 27173435].
EIF4B interacts with IKBKE (BioGRID) [PMID 32298923]; IMPDH2 (BioGRID) [PMID 26344197, 34079125, 35831314]; INS (BioGRID) [PMID 32457219]; IPO5 (BioGRID) [PMID 35831314]; KBTBD4 (BioGRID) [PMID 33417871]; KBTBD7 (IntAct/BioGRID) [PMID 20562859]; KCNJ2 (BioGRID) [PMID 29549164]; KHSRP (BioGRID) [PMID 26344197]; KIF5B (BioGRID) [PMID 35831314]; KLC1 (BioGRID) [PMID 35831314]; KLK6 (IntAct) [PMID 32814053]; LAMTOR5 (IntAct/BioGRID) [PMID 23414517]; LARP1 (BioGRID) [PMID 35831314]; LARS1 (BioGRID) [PMID 35831314]; LASP1 (BioGRID) [PMID 26344197]; LATS1 (BioGRID) [PMID 35941108]; LIG1 (BioGRID) [PMID 35831314]; LINC01554 (BioGRID) [PMID 30809309]; LOXL2 (BioGRID) [PMID 31409639]; LRRK2 (IntAct) [PMID 24947832]; MAEL (BioGRID) [PMID 24189637]; MAGEL2 (BioGRID) [PMID 34265304]; MAGOH (BioGRID) [PMID 23084401]; MAPRE1 (BioGRID) [PMID 35271311]; MAPT (IntAct) [PMID 35063084].
EIF4B interacts with MCM5 (BioGRID) [PMID 35831314]; MCMBP (BioGRID) [PMID 35831314]; METAP2 (BioGRID) [PMID 35271311]; METTL14 (IntAct/BioGRID) [PMID 29507755, 36597993]; METTL3 (IntAct/BioGRID) [PMID 29507755]; MRPS23 (BioGRID) [PMID 29228324]; MYC (BioGRID) [PMID 36424410]; MYH9 (BioGRID) [PMID 22939629]; NAA40 (BioGRID) [PMID 33916271]; NAPA (IntAct/BioGRID) [PMID 28877994, 35831314]; NAPG (IntAct) [PMID 28877994]; NARS1 (BioGRID) [PMID 22863883]; NCL (BioGRID) [PMID 35831314]; NCOA5 (BioGRID) [PMID 33961781]; NELL1 (IntAct) [PMID 21723284]; NIF3L1 (BioGRID) [PMID 33961781]; NLRP7 (BioGRID) [PMID 33838681]; NPM1 (IntAct) [PMID 14968112]; NTRK1 (BioGRID) [PMID 25921289]; NUDCD2 (BioGRID) [PMID 32665550]; NUP107 (BioGRID) [PMID 22939629]; NUP153 (BioGRID) [PMID 22939629]; OGA (BioGRID) [PMID 35831314]; OSBP (BioGRID) [PMID 22863883]; OTUB1 (BioGRID) [PMID 35831314].
EIF4B interacts with OTUD6B (BioGRID) [PMID 27864334]; PABPC1 (BioGRID/HPRD) [PMID 11274152, 26344197, 29228324]; PAGE4 (BioGRID) [PMID 32698014]; PAK2 (BioGRID/HPRD) [PMID 16281055, 35831314]; PAN2 (BioGRID) [PMID 23398456]; PBK (BioGRID) [PMID 35831314]; PCDH7 (BioGRID) [PMID 36762613]; PHACTR1 (IntAct/BioGRID) [PMID 30021884]; PHAX (BioGRID) [PMID 22939629]; PHGDH (IntAct) [PMID 28877994]; PHLPP1 (BioGRID) [PMID 33397691]; PINK1 (BioGRID) [PMID 31300519]; PLEKHA4 (BioGRID) [PMID 31091453]; PLEKHA7 (IntAct) [PMID 28877994]; PLK1 (IntAct) [PMID 21887822]; PLK4 (IntAct/BioGRID) [PMID 24981860]; PLS3 (BioGRID) [PMID 35831314]; PML (BioGRID) [PMID 34795231]; POLR1C (BioGRID) [PMID 22939629]; POT1 (IntAct/BioGRID) [PMID 21044950]; PPP1CA (BioGRID) [PMID 35831314]; PRDM13 (IntAct/BioGRID) [PMID 24981860]; PRKAR1A (BioGRID) [PMID 35831314]; PRKCA (BioGRID) [PMID 35831314]; PRKN (BioGRID) [PMID 24244333, 35105670, 35191952].
EIF4B interacts with PRMT1 (BioGRID) [PMID 29228324, 34728620]; PRMT3 (BioGRID) [PMID 22863883]; PRNP (IntAct/BioGRID) [PMID 29791485]; PSMD14 (BioGRID) [PMID 30745168]; PSME1 (BioGRID) [PMID 35831314]; PSPC1 (BioGRID) [PMID 35271311]; RAB5A (IntAct/BioGRID) [PMID 31980649]; RAD50 (BioGRID) [PMID 35831314]; RAF1 (IntAct) [PMID 37045861]; RANBP10 (BioGRID) [PMID 33961781]; RBM12B (BioGRID) [PMID 29228324, 33961781]; RBM39 (BioGRID) [PMID 28302793]; RBM42 (BioGRID) [PMID 35271311]; RBM8A (BioGRID) [PMID 35271311]; RBMX (BioGRID) [PMID 29228324, 35831314]; RC3H1 (BioGRID) [PMID 26170170, 30209976]; RC3H2 (BioGRID) [PMID 30209976]; RCC2 (BioGRID) [PMID 35831314]; RDX (BioGRID) [PMID 35831314]; RECQL4 (BioGRID) [PMID 29229926]; RHOU (BioGRID) [PMID 26598620]; RNF113A (BioGRID) [PMID 34686315]; RNF31 (BioGRID) [PMID 27545878]; RNF40 (BioGRID) [PMID 35831314]; RPL14 (BioGRID) [PMID 29228324].
EIF4B interacts with RPL18 (BioGRID) [PMID 29228324]; RPL22 (BioGRID) [PMID 29228324]; RPL23A (BioGRID) [PMID 29228324]; RPL24 (BioGRID) [PMID 29228324]; RPL29 (BioGRID) [PMID 22939629]; RPL31 (BioGRID) [PMID 29228324]; RPL5 (BioGRID) [PMID 35271311]; RPL9 (BioGRID) [PMID 29228324]; RPL9P7 (BioGRID) [PMID 29228324]; RPL9P8 (BioGRID) [PMID 29228324]; RPN1 (IntAct) [PMID 28877994]; RPRD1B (IntAct) [PMID 28877994]; RPS10 (BioGRID) [PMID 29228324]; RPS11 (BioGRID) [PMID 29228324, 35271311]; RPS12 (BioGRID) [PMID 29228324]; RPS13 (BioGRID) [PMID 29228324]; RPS14 (BioGRID) [PMID 29228324]; RPS15A (BioGRID) [PMID 29228324]; RPS16 (BioGRID) [PMID 29228324, 35271311]; RPS17 (BioGRID) [PMID 29228324]; RPS18 (BioGRID) [PMID 29228324]; RPS19 (BioGRID) [PMID 29228324]; RPS20 (BioGRID) [PMID 29228324, 34079125, 35831314]; RPS23 (BioGRID) [PMID 29228324]; RPS24 (BioGRID) [PMID 29228324].
EIF4B interacts with RPS25 (BioGRID) [PMID 29228324]; RPS26 (BioGRID) [PMID 29228324]; RPS3 (BioGRID) [PMID 29228324]; RPS3A (BioGRID) [PMID 29228324]; RPS4X (BioGRID) [PMID 29228324]; RPS5 (BioGRID) [PMID 29228324]; RPS6 (BioGRID) [PMID 29228324]; RPS6KA1 (IntAct) [PMID 16763566]; RPS7 (BioGRID) [PMID 29228324]; RPS8 (BioGRID) [PMID 29228324]; RPS9 (BioGRID) [PMID 29228324]; RPSA (IntAct) [PMID 28877994]; RPSA2 (BioGRID) [PMID 29228324]; RRBP1 (IntAct/BioGRID) [PMID 28877994, 35831314]; RSPRY1 (IntAct) [PMID 28877994]; RTCB (BioGRID) [PMID 29228324]; RTRAF (BioGRID) [PMID 29228324]; RUVBL2 (BioGRID) [PMID 35831314]; SAFB (IntAct) [PMID 28877994]; SAMHD1 (BioGRID) [PMID 22863883]; SDC4 (IntAct) [PMID 28877994]; SEC13 (IntAct) [PMID 28877994]; SEC23A (IntAct/BioGRID) [PMID 22863883, 28877994]; SEC23B (IntAct) [PMID 28877994]; SEC23IP (BioGRID) [PMID 35831314].
EIF4B interacts with SEC24C (IntAct) [PMID 28877994]; SEH1L (IntAct) [PMID 28877994]; SEMA7A (IntAct) [PMID 28877994]; SEPHS1 (IntAct) [PMID 28877994]; SEPTIN2 (IntAct) [PMID 28877994]; SEPTIN7 (IntAct) [PMID 28877994]; SERBP1 (BioGRID) [PMID 34079125]; SERPINH1 (IntAct) [PMID 28877994]; SET (IntAct) [PMID 28877994]; SETD1A (IntAct) [PMID 28877994]; SF1 (IntAct/BioGRID) [PMID 22863883, 28877994]; SFN (BioGRID/HPRD) [PMID 17361185, 26344197]; SFPQ (IntAct) [PMID 28877994]; SGF29 (IntAct) [PMID 28877994]; SGTA (IntAct) [PMID 28877994]; SH3GL1 (IntAct) [PMID 28877994]; SH3KBP1 (IntAct) [PMID 28877994]; SHKBP1 (IntAct) [PMID 28877994]; SIPA1L3 (IntAct) [PMID 28877994]; SLBP (IntAct) [PMID 28877994]; SLC45A3 (BioGRID) [PMID 29228324]; SLC4A1AP (BioGRID) [PMID 22939629]; SLFN11 (BioGRID) [PMID 33863777]; SLK (BioGRID) [PMID 35831314]; SMAD3 (IntAct/BioGRID) [PMID 19917253, 26496610].
EIF4B interacts with SMN1 (IntAct) [PMID 28877994]; SMN2 (IntAct) [PMID 28877994]; SMS (BioGRID) [PMID 35831314]; SMTN (IntAct) [PMID 28877994]; SMURF1 (BioGRID) [PMID 23184937]; SNAI1 (BioGRID) [PMID 29331416]; SNCA (BioGRID) [PMID 36634849]; SNRNP70 (IntAct) [PMID 28877994]; SNRPD1 (BioGRID) [PMID 29228324]; SNRPD3 (BioGRID) [PMID 29228324]; SNRPN (BioGRID) [PMID 29228324]; SNW1 (IntAct) [PMID 28877994]; SNX1 (BioGRID) [PMID 35831314]; SNX27 (BioGRID) [PMID 34315543]; SNX9 (IntAct) [PMID 28877994]; SORBS1 (IntAct) [PMID 28877994]; SORBS2 (IntAct) [PMID 28877994]; SPINT1 (IntAct) [PMID 28877994]; SPTAN1 (IntAct) [PMID 28877994]; SPTBN1 (IntAct) [PMID 28877994]; SQSTM1 (IntAct/BioGRID) [PMID 28877994, 30581152, 33545068]; SRC (IntAct) [PMID 28877994]; SRP9 (BioGRID) [PMID 35271311]; SRPK2 (BioGRID) [PMID 26167880]; SRRM2 (IntAct) [PMID 28877994].
EIF4B interacts with SRRT (IntAct) [PMID 28877994]; SRSF3 (BioGRID) [PMID 29228324, 35831314]; SRSF9 (BioGRID) [PMID 29228324]; SSB (BioGRID) [PMID 35831314]; SSH3 (BioGRID) [PMID 35831314]; SSR1 (IntAct) [PMID 28877994]; STAU1 (BioGRID) [PMID 36232890]; STOML2 (IntAct) [PMID 28877994]; STON2 (IntAct) [PMID 28877994]; SWSAP1 (IntAct) [PMID 31665741]; TBK1 (BioGRID) [PMID 32298923]; TDRD5 (IntAct/BioGRID) [PMID 24981860]; TERF1 (IntAct/BioGRID) [PMID 21044950]; TIFAB (IntAct) [PMID 32101751]; TINF2 (IntAct/BioGRID) [PMID 21044950]; TIPARP (BioGRID) [PMID 35439318]; TMEM232 (BioGRID) [PMID 29228324]; TNFAIP1 (BioGRID) [PMID 29228324]; TNIP2 (BioGRID) [PMID 27609421]; TOLLIP (BioGRID) [PMID 33545068]; TP53 (BioGRID) [PMID 32807901]; TRAPPC8 (BioGRID) [PMID 29228324]; TRIM25 (BioGRID) [PMID 29117863]; TRIM28 (BioGRID) [PMID 35831314]; TRIM33 (BioGRID) [PMID 36261009].
EIF4B interacts with TRIM6 (BioGRID) [PMID 31992359]; TRIM67 (BioGRID) [PMID 36215168]; TSG101 (BioGRID) [PMID 19542561]; TSN (BioGRID) [PMID 35831314]; TSNAX (BioGRID) [PMID 35831314]; TTC4 (BioGRID) [PMID 35831314]; TXNIP (BioGRID) [PMID 31669268]; TXNRD1 (BioGRID) [PMID 35831314]; UBE2M (BioGRID) [PMID 28581483]; UBR7 (BioGRID) [PMID 35831314]; UFL1 (BioGRID) [PMID 32807901]; USP11 (IntAct/BioGRID) [PMID 19615732, 22863883, 29483509]; USP48 (BioGRID) [PMID 35831314]; USP7 (IntAct/BioGRID) [PMID 19615732]; USP9X (BioGRID) [PMID 29228324, 33961781]; USP9Y (BioGRID) [PMID 29228324]; VCP (BioGRID) [PMID 35562734]; VIRMA (BioGRID) [PMID 29507755]; VPS35 (BioGRID) [PMID 35831314]; WARS1 (BioGRID) [PMID 35831314]; XPO1 (BioGRID) [PMID 26673895]; XPO7 (BioGRID) [PMID 22863883]; XRCC5 (BioGRID) [PMID 22863883]; YAP1 (BioGRID) [PMID 25796446]; YBX1 (BioGRID) [PMID 35831314].
EIF4B interacts with YWHAB (IntAct/BioGRID) [PMID 36931259]; YWHAE (IntAct/BioGRID) [PMID 20462248, 36931259]; YWHAG (IntAct/BioGRID) [PMID 36931259]; YWHAH (IntAct/BioGRID) [PMID 36931259]; YWHAQ (IntAct/BioGRID) [PMID 26344197, 36931259]; YWHAZ (IntAct/BioGRID) [PMID 26344197, 36931259]; ZBTB1 (BioGRID) [PMID 24657165]; ZFP36L2 (BioGRID) [PMID 29449217]; ZRANB1 (BioGRID) [PMID 35944360].